Organism: Homo sapiens
Source: Enrichr library DSigDB
Set type: genes related to a drug: targets, kinase assay hits, perturbation signatures and literature links
Resource: http://tanlab.ucdenver.edu/DSigDB/DSigDBv1.0/

Genes (30):
- ATXN2 (ataxin 2)
- MPHOSPH8 (M-phase phosphoprotein 8)
- ATAD5 (ATPase family AAA domain containing 5)
- POLI (DNA polymerase iota)
- HTT (huntingtin)
- XIAP (X-linked inhibitor of apoptosis)
- THRB (thyroid hormone receptor beta)
- CASP3 (caspase 3)
- GSR (glutathione-disulfide reductase)
- RECQL (RecQ like helicase)
- GNAI1 (G protein subunit alpha i1)
- POLK (DNA polymerase kappa)
- EHMT2 (euchromatic histone lysine methyltransferase 2)
- FEN1 (flap structure-specific endonuclease 1)
- KCNH2 (potassium voltage-gated channel subfamily H member 2)
- ABCC1 (ATP binding cassette subfamily C member 1 (ABCC1 blood group))
- DRD1 (dopamine receptor D1)
- MAPT (microtubule associated protein tau)
- APEX1 (apurinic/apyrimidinic endodeoxyribonuclease 1)
- CBX1 (chromobox 1)
- NPPB (natriuretic peptide B)
- POLB (DNA polymerase beta)
- BLM (BLM RecQ like helicase)
- HSP90AA1 (heat shock protein 90 alpha family class A member 1)
- YWHAG (tyrosine 3-monooxygenase/tryptophan 5-monooxygenase activation protein gamma)
- MTOR (mechanistic target of rapamycin kinase)
- POLH (DNA polymerase eta)
- USP1 (ubiquitin specific peptidase 1)
- RGS12 (regulator of G protein signaling 12)
- NPM1 (nucleophosmin 1)

Gene set: IDARUBICIN CTD 00007058
